Organism: Homo sapiens
Source: Probes & Drugs

Targets (16):
- GABRA6 (gamma-aminobutyric acid type A receptor subunit alpha6): biochemical pActivity 6.25
- GABRQ (gamma-aminobutyric acid type A receptor subunit theta): biochemical pActivity 6.25
- GABRD (gamma-aminobutyric acid type A receptor subunit delta): biochemical pActivity 6.25
- GABRG3 (gamma-aminobutyric acid type A receptor subunit gamma3): biochemical pActivity 6.25
- GABRB3 (gamma-aminobutyric acid type A receptor subunit beta3): biochemical pActivity 6.25
- GABRB1 (gamma-aminobutyric acid type A receptor subunit beta1): biochemical pActivity 6.25
- GABRB2 (gamma-aminobutyric acid type A receptor subunit beta2): biochemical pActivity 6.25
- GABRE (gamma-aminobutyric acid type A receptor subunit epsilon): biochemical pActivity 6.25
- GABRA1 (gamma-aminobutyric acid type A receptor subunit alpha1): biochemical pActivity 6.25
- GABRG2 (gamma-aminobutyric acid type A receptor subunit gamma2): biochemical pActivity 6.25
- GABRP (gamma-aminobutyric acid type A receptor subunit pi): biochemical pActivity 6.25
- GABRA5 (gamma-aminobutyric acid type A receptor subunit alpha5): biochemical pActivity 6.25
- GABRA2 (gamma-aminobutyric acid type A receptor subunit alpha2): biochemical pActivity 6.25
- GABRA3 (gamma-aminobutyric acid type A receptor subunit alpha3): biochemical pActivity 6.25
- GABRG1 (gamma-aminobutyric acid type A receptor subunit gamma1): biochemical pActivity 6.25
- GABRA4 (gamma-aminobutyric acid type A receptor subunit alpha4): biochemical pActivity 6.25

Compound: TANIPLON
